Organism: Mus musculus
Source: miEAA, miRWalk GO mature

microRNAs (4):
- mmu-miR-149-5p
- mmu-miR-24-3p
- mmu-miR-301b-3p
- mmu-miR-758-3p

microRNA set: GO0004993 serotonin receptor activity
